# abnormally semi-viable whole organism

Organism: Xenopus tropicalis
Source: Xenbase phenotype annotations

Abnormal(ly) semi-viable of whole organism (Temporary definition).

Genes whose perturbation gives this phenotype (2):
- hmgb3 (high mobility group box 3): morpholino injection PMID:14745953
- coxfa4 (cytochrome c oxidase associated subunit FA4): CRISPR PMID:39967265

Identifier: XPO:0115509
